Organism: Homo sapiens
Source: Enrichr library ARCHS4 TFs Coexp
Set type: genes whose expression correlates most with the named gene across public RNA-seq samples
Resource: http://amp.pharm.mssm.edu/archs4

Genes (299):
NEK5 PCDHB1 C5AR2 AP006285.1 TLCD2 AP1S3 ZNF70 F2RL3 RP11-570L14.1 SH2D6 C12orf76 MAGIX PGBD4 RP11-339B9.1 XPNPEP3 IZUMO2 ZNHIT3 ZNF969P NOS1 ALG14 MYCBPAP EFCAB11 LCTL TMEM213 TOGARAM2
FGF22 HTRA4 CATSPER2 PKD1L2 SLC30A2 SLC26A8 ZNF829 RPS6KA5 FAM9B TRAPPC2 DOCK8-AS1 AL354828.2 MPLKIP ZBTB25 BNIP3P37 FTO AMD1P4 SPC25 SANBR ZNF99 OR7E94P OR7D2 ZNF850 LRRC74B ZNF716
DUSP28 METTL2B ZNF570 MGAT4C PPP5D1P DHFR2 ADAMTS4 HAP1 SLC52A1 RP11-286N22.8 CTD-2245F17.3 PCDHGA8 TERB1 TMEM192 CARD14 RP11-74M13.4 LRRC49 ZNF620 SLC35E3 PRR19 TMEM266 ZNF273 VWA5B1 PBOV1 GNRHR2
AP006285.2 ZBTB8A SPACA6 PRSS27 ZNF557 FAM221A FAM177A1 MRPS17P1 RP11-583F2.1 ADAMTSL3 LRRC57 C2orf81 ASB18 ZNF774 TMEM116 RGS12 UNGP1 AP003068.18 NPFFR1 MRLN RP11-1016B18.1 SENP7 HERC2P5 AC073065.3 PDZD7
AL049794.1 AC111200.2 S1PR2 ZNF556 PCDHA4 SLFN12L KCNG4 PTGES3L ZNF490 CA5A INGX CYB5R5 ZNF268 CTB-134H23.3 CTD-2179L22.1 LRRC34 PCBD2 NOCT ERCC4 FBXO48 SUZ12P1 LINC03042 TCEANC2 SPRYD4 AC008565.1
RP11-153M7.3 PLA2G4C RP11-77H9.1 KCTD19 LYPD5 AP4S1 XKR9 ANKRD62 SSTR2 OLA1P3 KCNA7 RP11-46A10.6 CTC-281F24.3 CIMIP5 MDS2 ORC4 ARL17B VPS53 RSPH3 ABCB9 MAS1 USP8 SLC9A4 ZNF843 MCF2L2
RP11-111M22.2 NUGGC ZNF766 ZNF8 TVP23C ZNF667 CCDC158 PCDHB13 RP11-2I17.1 CEACAM22P CHRNA7 RAD51C ZNF791 SLIRP-OT1 UBXN2A PEX26 CHST6 MORN3 RP1-274L7.4 VENTXP4 RP11-307A17.2 TMEM105 GTF2IRD2 HCAR1 CLCN3P1
AC110926.4 TCF23 ZNF383 LINC02210 ZNF793 OPA3 RP11-231P20.2 PCDHA9 GTF2IP7 GRM6 RP5-1000K24.2 ANKRD30B SLC14A2 DZANK1 MRPL48 SPINK9 TSLIG3C PDCD6IPP2 CATSPERB C4orf36 GYG2P1 MTND4P30 ZNF527 LA16C-431H6.6 FAAP24
ZNF396 HMGB1P39 NOTO KIF6 ZNF333 ZNF665 TMEM145 AGO3 PDE4C ZNF506 ZNF713 LRRC36 RNFT2 ZNF626 RP11-820K3.3 ZNF154 ZNF563 TRIM73 RP11-153I24.5 RPL29P25 ZNF66 YWHAQP5 ZC3H8 AC016712.1 ZNF169
TBC1D8B SPIRE2 AC156455.2 GDAP1 CMB9-22P13.1 ZBTB8B GEMIN6 AL353898.1 ZNF568 ZNF283 ZNF891 USHBP1 RPL23AP32 FBXL18 CHST12 PAAF1 TSPAN10 FOXL2NB RP11-44D5.1 LASP1NB CYSLTR1 SLC25A16 ORC6 DDX50P1 UQCRHL
ZNF674 ZNF835 RP11-566K19.12 ZNF347 FAM228B PLEKHD1 ZNF382 TMPRSS11BNL ZNF26 NMNAT1 DISP2 CFAP97D1 C2orf92 CARM1LP CNKSR3 DYDC1 RPGRIP1L RP11-15G8.1 RP11-484L7.2 POLN KB-1980E6.2 LRMDA STPG2 CTD-2521M24.4 HYKK
UBE2Q2P2 AC010287.1 HERC2P8 RPL21P122 OTUD6A STEEP1 YIPF4 CATIP BNIP3P28 ZNF320 SLC60A2 RP11-229P13.2 HRH4 ANKRD36C ZNF726 RILPL1 FFAR4 AC025335.1 KIR3DX1 RP1-34L19.1 C1orf167 MAP3K15 SPATA6L RP11-586D19.1

Gene set: ZNF583 human tf ARCHS4 coexpression
